P-type calcium transporter activity
Caenorhabditis elegans, Gene Ontology annotations

Enables the transfer of a solute or solutes from one side of a membrane to the other according to the reaction: ATP + H2O + Ca2+(in) = ADP + phosphate + Ca2+(out).

Identifier: GO:0005388
Synonyms: ATP-dependent calcium transmembrane transporter activity; calcium transmembrane transporter activity, phosphorylative mechanism; calcium transporting ATPase activity; calcium-transporting ATPase activity
Parent terms: is a calcium ion transmembrane transporter activity; is a P-type ion transporter activity; is a ATPase-coupled monoatomic cation transmembrane transporter activity
Aspect: molecular function
Evidence codes: IBA biological aspect of ancestor; IDA direct assay; IEA electronic annotation

Genes annotated directly (5):
- mca-1 (Plasma membrane calcium-transporting ATPase mca-1): enables, IDA PMID:9933625; IEA; IBA
- mca-2 (Calcium-transporting ATPase): enables, IEA; IBA
- mca-3 (Calcium-transporting ATPase): enables, IEA; IBA
- pmr-1 (Calcium-transporting ATPase): enables, IDA PMID:11134055; IEA; IBA
- sca-1 (Calcium-transporting ATPase): enables, IDA PMID:11559701; IEA; IBA
